GO term: establishment or maintenance of cell polarity
Species: Danio rerio
Database: Gene Ontology annotations
Description: Any cellular process that results in the specification, formation or maintenance of anisotropic intracellular organization or cell growth patterns.
Identifier: GO:0007163
Parent terms: is a cellular process
Child terms with annotated genes: establishment or maintenance of polarity of embryonic epithelium (2); establishment of cell polarity (49); maintenance of cell polarity (2); establishment or maintenance of cytoskeleton polarity (2); establishment or maintenance of neuroblast polarity (1); establishment or maintenance of bipolar cell polarity (18); establishment or maintenance of monopolar cell polarity (5)
Aspect: biological process
Evidence codes: IBA biological aspect of ancestor; IEA electronic annotation; IMP mutant phenotype

Genes annotated directly (3):
- amot (angiomotin): acts upstream of or within, IMP PMID:19590046
- b9d2 (B9 domain containing 2): involved in, IMP PMID:21602787
- vangl2 (VANGL planar cell polarity protein 2): involved in, IMP PMID:12105418

Genes annotated directly: involved in, IBA (11):
ankrd6a, ankrd6b, fscn1b, mrasb, rerg, rhobtb1, rhobtb2b, rhobtb4, rhoga, si:ch211-13f8.1, si:dkey-121a11.3

Genes annotated directly: involved in, IEA (4):
- fat4 (FAT atypical cadherin 4)
- dchs2 (dachsous cadherin-related 2)
- dchs1b (dachsous cadherin-related 1b)
- dchs1a (dachsous cadherin-related 1a)

Further genes annotated to more specific terms (60):
- amotl1 (angiomotin like 1)
- amotl2a (angiomotin like 2a)
- amotl2b (angiomotin like 2b)
- aplnrb (apelin receptor b)
- arl14 (ARF like GTPase 14)
- brsk2b (BR serine/threonine kinase 2b)
- cdh1 (cadherin 1, type 1, E-cadherin (epithelial))
- cdh13 (cadherin 13, H-cadherin (heart))
- cdh15 (cadherin 15, type 1, M-cadherin (myotubule))
- cdh2 (cadherin 2, type 1, N-cadherin (neuronal))
- cdh28 (cadherin 28)
- cdh30 (cadherin 30)
- cdh31 (cadherin 31)
- ckap5 (cytoskeleton associated protein 5)
- cldn7b (claudin 7b)
- clstn1 (calsyntenin 1)
- dctn1b (dynactin subunit 1b)
- dctn2 (dynactin subunit 2)
- dlg1a (discs large MAGUK scaffold protein 1a)
- dlg1b (discs large MAGUK scaffold protein 1b)
- dlg2 (discs large MAGUK scaffold protein 2)
- erbin (erbb2 interacting protein)
- fn1a (fibronectin 1a)
- frmd4a (FERM domain containing 4A)
- frmd4ba (FERM domain containing 4Ba)
- frmd4bb (FERM domain containing 4Bb)
- hoxb1b (homeobox B1b)
- ift88 (intraflagellar transport 88 homolog)
- kcng4b (potassium voltage-gated channel modifier subfamily G member 4b)
- llgl1 (LLGL scribble cell polarity complex component 1)
- llgl2 (LLGL scribble cell polarity complex component 2)
- lrrc7 (leucine rich repeat containing 7)
- mtcl1 (microtubule crosslinking factor 1)
- myo9aa (myosin IXAa)
- ndel1a (nudE neurodevelopment protein 1-like 1a)
- ndel1b (nudE neurodevelopment protein 1-like 1b)
- numa1 (nuclear mitotic apparatus protein 1)
- odad3 (outer dynein arm docking complex subunit 3)
- pafah1b1a (platelet-activating factor acetylhydrolase 1b, regulatory subunit 1a)
- pafah1b1b (platelet-activating factor acetylhydrolase 1b, regulatory subunit 1b)
- pals1a (protein associated with LIN7 1, MAGUK p55 family member a)
- pard3ab (par-3 family cell polarity regulator alpha, b)
- pard3ba (par-3 family cell polarity regulator beta a)
- pard3bb (par-3 family cell polarity regulator beta b)
- prickle1b (prickle homolog 1b)
- prkci (protein kinase C, iota)
- ptprbl (protein tyrosine phosphatase receptor type B, like)
- rhoj (ras homolog family member J)
- rhoub (ras homolog family member Ub)
- scrib (scribble planar cell polarity protein)
- sdccag8 (SHH signaling and ciliogenesis regulator sdccag8)
- si:busm1-71b9.3 (si:busm1-71b9.3)
- si:ch211-133l11.10 (si:ch211-133l11.10)
- si:dkey-30c15.12 (si:dkey-30c15.12)
- sipa1l3 (signal-induced proliferation-associated 1 like 3)
- spdl1 (spindle apparatus coiled-coil protein 1)
- stat3 (signal transducer and activator of transcription 3 (acute-phase response factor))
- wnt11f2 (wnt 11, family member 2)
- wtip (WT1 interacting protein)
- zmp:0000000625 (zmp:0000000625)
